# Abnormal circulating chloride concentration

Organism: Homo sapiens
Source: Human Phenotype Ontology gene annotations

Any deviation from the normal concentration of chloride in the blood circulation.

Genes in whose patients this phenotype was looked for and not seen (1):
- CYP27B1 (cytochrome P450 family 27 subfamily B member 1): vitamin D-dependent rickets, type 1A (OMIM:264700, 0/1)

Further genes annotated to more specific terms (12):
ATP6V1B1 BSND CLCNKA CLCNKB CUL3 KCNJ1 KLHL3 MAGED2 SLC12A1 SLC26A3 WNK1 WNK4

Identifier: HP:0011422
Synonyms: Abnormal blood chloride concentration; Abnormal blood Cl concentration; Abnormal blood Cl- concentration; Abnormal chloride level; Abnormality of chloride homeostasis
Parent terms: is a Abnormal circulating inorganic anion concentration
Child terms with annotated genes: Hypochloremia (7); Hyperchloremia (5)
